Life stage: 228 min post first-cleavage Ce
Species: Caenorhabditis elegans
Database: WormBase development annotations
Description: The time period encompassing the 228th minute post first cleavage at 20 Centigrade with respect to Sulston's lineage tree.
Identifier: WBls:0000339
Parent terms: is a occurrent; is a C. elegans life stage occurring during gastrulation; part of gastrulating embryo Ce

Genes expressed at this stage: WBPaper00040986 (108):
- hnd-1 (Hand transcription factor 1)
- lin-13 (Zinc finger protein lin-13)
- tbx-8 (T-box transcription factor tbx-8)
- tbx-11 (Putative T-box protein 11)
- mnm-2 (Zinc finger protein mnm-2)
- his-72 (Histone H3.3 type 2)
- nhr-2 (Nuclear hormone receptor family member nhr-2)
- gadr-1 (pseudo)
- attf-2 (AT hook Transcription Factor family)
- pros-1 (Homeobox protein prospero homolog 1)
- hlh-1 (Myoblast determination protein 1 homolog)
- nob-1 (Homeobox protein nob-1)
- pax-3 (Paired box protein 3 homolog)
- C25D7.10 (TPT domain-containing protein)
- sma-9 (Transcription factor sma-9)
- elt-6 (Transcription factor elt-6)
- isw-1 (Chromatin-remodeling complex ATPase chain isw-1)
- tbx-38 (T-box protein 38)
- glp-1 (glp-1/Notch intracellular domain)
- mir-61 (ncRNA)
- B0310.2 (C2H2-type domain-containing protein;Putative zinc finger protein B0310.2)
- tps-2 (Alpha,alpha-trehalose-phosphate synthase;Trehalose-6-phosphate phosphatase C-terminal domain-containing protein)
- unc-130 (Forkhead box protein unc-130)
- F16B12.6 (DUF7747 domain-containing protein)
- lin-11 (Protein lin-11)
- mir-57 (ncRNA)
- dpy-31 (Zinc metalloproteinase dpy-31)
- lgmn-1 (legumain)
- nhr-171 (Nuclear receptor domain-containing protein)
- elt-2 (Transcription factor elt-2)
- elt-1 (GATA-type domain-containing protein;Transcription factor elt-1)
- lin-1 (ETS domain-containing protein)
- swsn-7 (ARID domain-containing protein;SWI/SNF chromatin remodeling complex subunit swsn-7)
- nhr-67 (Nuclear hormone receptor family member nhr-67)
- fkh-4 (Forkhead box protein fkh-4)
- lsy-27 (Zinc finger protein lsy-27)
- dsl-1 (Delta-like protein dsl-1)
- pbrm-1 (Bromo domain-containing protein;HMG box domain-containing protein)
- attf-4 (AT hook-containing protein attf-4)
- madf-10 (MADF domain-containing protein)
- alr-1 (Homeobox ARX homolog alr-1)
- lin-26 (Transcription factor lin-26)
- ceh-41 (Homeobox domain-containing protein)
- sdz-28 (BTB domain-containing protein)
- ceh-36 (Homeobox protein ceh-36)
- tbx-37 (T-box protein 37)
- moe-3 (CCCH-type zinc finger protein moe-3)
- tbx-35 (T-box transcription factor tbx-35)
- pgp-3 (Multidrug resistance protein pgp-3)
- cwn-1 (Protein Wnt-1)
- pes-1 (Forkhead box protein pes-1)
- lin-32 (Protein lin-32)
- dmd-4 (Doublesex- and mab-3-related transcription factor dmd-4)
- sdz-38 (C2H2-type domain-containing protein)
- hlh-26 (Helix-loop-helix protein 26)
- lir-2 (C2H2-type domain-containing protein)
- nhr-49 (NR LBD domain-containing protein;Nuclear hormone receptor family member nhr-49)
- pgp-2 (ABC-type xenobiotic transporter)
- hlh-16 (BHLH domain-containing protein)
- myrf-2 (Myelin regulatory factor homolog 2, N-terminal)
- cep-1 (Transcription factor cep-1)
- dpl-1 (Transcription factor dpl-1)
- lin-39 (Homeobox protein lin-39)
- eor-1 (C2H2-type domain-containing protein;Zinc finger protein)
- pha-4 (Defective pharyngeal development protein 4)
- saeg-2 (Suppressor of activated egl-4 protein 2)
- zip-8 (bZIP transcription factor 8)
- vab-7 (Homeobox protein vab-7)
- nhr-23 (Nuclear hormone receptor family member nhr-23)
- ceh-43 (Homeobox domain-containing protein;Homeobox protein ceh-43)
- mep-1 (MOG interacting and ectopic P-granules protein 1)
- tbx-9 (T-box transcription factor tbx-9)
- T22C8.3 (C2H2-type domain-containing protein)
- egl-5 (Homeobox protein egl-5)
- tlp-1 (Zinc finger protein tlp-1)
- ges-1 (Gut esterase 1)
- ceh-16 (Homeobox protein engrailed-like ceh-16)
- zip-9 (BZIP domain-containing protein)
- hlh-3 (Helix-loop-helix protein 3)
- nhr-79 (Nuclear hormone receptor family member nhr-79;Nuclear receptor domain-containing protein)
- ceh-6 (Homeobox protein ceh-6)
- eef-1A.1 (Elongation factor 1-alpha)
- ceh-32 (Homeobox protein ceh-32)
- pal-1 (Homeobox protein pal-1)
- nhr-69 (Nuclear hormone receptor family member nhr-69)
- mml-1 (BHLH domain-containing protein;Protein WBSCR14 homolog)
- die-1 (C2H2-type domain-containing protein)
- mel-28 (Protein mel-28)
- mab-5 (Homeobox protein mab-5)
- rbm-26 (C3H1-type domain-containing protein;RRM domain-containing protein)
- egl-27 (Egg-laying defective protein 27;GATA-type domain-containing protein)
- nhr-25 (Nuclear hormone receptor family member nhr-25)
- sup-37 (C2H2-type domain-containing protein)
- nhr-57 (Nuclear hormone receptor family member nhr-57)
- R144.3 (C2H2-type domain-containing protein)
- nhr-68 (NR LBD domain-containing protein;Nuclear hormone receptor family member nhr-68)
- ref-1 (Regulator of fusion ref-1)
- hmg-1.2 (High mobility group protein 1.2)
- ceh-21 (Homeobox protein ceh-21)
- ref-2 (Zinc finger transcription factor ref-2)
- ceh-27 (Homeobox domain-containing protein)
- cnd-1 (Neurogenic differentiation factor 1)
- C50F7.5 (Basic proline-rich protein)
- nfyb-1 (Nuclear transcription factor Y subunit nfyb-1)
- rad-54.L2 (Helicase ARIP4;Helicase ATP-binding domain-containing protein)
- F21D5.9 (C2H2-type domain-containing protein)
- cdc-5L (Cell division cycle 5-like protein)
- dhhc-10 (Palmitoyltransferase)
